Transcription factor: SATB1 (SATB homeobox 1)
Species: Homo sapiens
Database: ChEA3 tissue library, liver
Content: genes co-expressed with the factor in samples of this tissue

Co-expressed genes (300):
CLK4, CREBRF, RBL2, RNF125, IKZF5, SACM1L, RCBTB2, PIK3CG, TTC39B, TMEM131L, SMARCA2, GPR18, RESF1, LPXN, LCP2, CELF2, IL12RB2, CYLD, ATP8B4, LYST, MBTD1, TMEM71, PARVG, IPCEF1, EVI2B,
SRSF5, DOCK8, GPR174, SYNRG, CLK1, SORL1, CARD8, TAPT1, ABHD18, SETDB2, TPP2, ARAP2, PPM1A, IRF8, GSAP, GPBP1L1, IL16, ARHGEF6, ZBTB14, ARHGAP15, KLHDC1, TRGC2, STXBP3, FLI1, PPP4R3B,
WIPF1, N4BP2L1, DOCK2, RP11-632K20.7, GVINP1, IRAG2, PRKCQ, CTD-2370N5.3, MSL2, GBP4, AOAH, GAPT, GYS2, BNIP2, ARK2C, MBP, EIF4E3, N4BP2L2, LUC7L2, GIMAP6, NLRC3, SCML4, CGGBP1, TBC1D15, STAT4,
SH2D1A, IKZF3, ITCH, RC3H1, CCNT2, ABCA9, RCSD1, TRAF3IP3, TESPA1, RHOH, TIPE2, C9orf72, P2RY10, AGO4, ZNF559, ABCA8, TLR1, DOK2, IRAK4, C1orf162, FAXDC2, TRANK1, FRMD4B, SENP7, CEP43,
TENT2, PCGF5, ATXN7, CLEC2B, SNX20, TUBE1, FBXL4, MFAP3L, XRN1, ELF1, DPYD, CRBN, LYN, SLC4A10, TENM1, TDRD6, GRB14, CD96, ERN1, CDC42SE2, CD244, MIER1, CPED1, CARF, ZNF493,
EVI2A, CEPT1, TRGV9, IKZF1, RNF38, FGFR1OP2, HSF5, CMAHP, MBNL1, VWA8, MTMR10, CEP120, SLFN12L, ST8SIA4, PTPN4, CNST, GOLGA8N, CLNK, SKAP1, ABCA6, CYP4F3, CYRIA, SYK, DCUN1D4, CD3E,
YPEL5, UBASH3A, USPL1, MASP1, ZNF24, TAGAP, USP33, LARP4, GIMAP7, BICRAL, KLRB1, FAM76B, NFKBIZ, LRRK2, ITSN2, ACAP1, IQGAP2, MAP3K2, LAT2, CD28, GPR171, PCMTD1, ZMYM6, TASL, PTPN22,
FAM111A, MAP3K5, ATOSA, NHLRC2, PLEK, CNOT6L, ARHGAP25, PDE7A, BIRC2, NCKAP1L, DBT, NCOA1, LRRC70, CD160, CDC14B, F9, CYP4V2, UTS2B, ASPA, PIK3CD, SLTM, IRF2, PAN3, PTGR3, TRGV10,
PTPRC, MPDZ, RASSF5, ITM2A, VCPIP1, DNAJC16, CBR4, MEF2A, ZNF700, CMTM6, BCO2, SIGLEC17P, DOCK10, FYB2, FGD3, SEPSECS, SIGLEC7, CASP1, ZFAND4, COLQ, YTHDC2, SPATA13, ECM2, KCND3, ARHGAP9,
SLC25A27, KLHL28, ATP8A1, TOMM20P2, KLHL24, NADK2, NR1D2, PYHIN1, GRAMD1C, MALT1, ABCA10, SELL, CPNE8, TUT7, TRGV7, GNGT2, HECA, LZTFL1, ZNF224, SHOC2, CD69, KLKB1, RP11-1094M14.8, MAPRE2, ING3,
YAF2, ALOX5AP, PRKCB, ZMAT1, MTND4P20, CPEB3, LARP1B, GIMAP2, TRAT1, FTH1P22, SECISBP2, VAMP4, ATE1, TOX, RAP2C, NHLRC3, LAX1, RGS1, KLHL6, BIN2, GHR, NUGGC, GMFG, SAMD3, ARID4A,
RMND5A, HELB, SMAD4, RNF138, EOMES, TBCEL, SASH3, PATL2, LIG4, GZMK, FOXN2, RASGRP1, LY9, TLCD4, FYTTD1, PTK2B, DCAF5, ACADSB, ADH1B, SEPTIN6, HNRNPA1P70, NNT, TRBJ1-2, LPAL2, PBLD
